Organism: Drosophila melanogaster
Source: FlyBase phenotype annotations (phenotypic class, or the anatomical structure affected)

Genes whose perturbation gives this phenotype (23):
- apt (apontic): apt<41> PMID:9310327; apt<167> PMID:9310327
- bcd (bicoid): bcd<A52-56.Tag:HA> PMID:11923203
- Btk (Bruton tyrosine kinase): Btk<k00206> PMID:9660965; Btk<k05610> PMID:9660965
- cnc (cap-n-collar): cnc<B.hs> (heat sensitive) PMID:9778513; cnc<C.hs> PMID:9778513
- cv-c (crossveinless c): cv-c<M62> PMID:15843408
- dco (discs overgrown): dco<18> PMID:2016052
- dfc (defaced): dfc<5A54> PMID:7498774; dfc<C1> PMID:7498774
- ems (empty spiracles): ems<4> PMID:1376248
- hbn (homeobrain): hbn<15227> (embryonic stage) PMID:33993980
- hid (head involution defective): hid<H109> PMID:1752422
- hrg (hiiragi): hrg<PAP45> PMID:12456666; hrg<PAP21> PMID:12456666; hrg<PAP12> PMID:12456666
- nanos (nanos): nanos<ΔTCE+HDE> PMID:10228172; nanos<ΔTCE.nanos> PMID:10228172
- peb (pebbled): peb<hnt-E8> PMID:8625823
- Raf (Raf oncogene): Raf<11> (maternal effect) PMID:2516795; Raf<7> (maternal effect) PMID:2516795; Raf<C2Z2> (maternal effect) PMID:2516795
- Ser (Serrate): Ser<RX106> PMID:10101132
- spen (split ends): spen<poc361> PMID:10556062
- srp (serpent): srp<HO1> PMID:8625823
- stout (strung out): stout<4> PMID:9832527; stout<UA104> PMID:9832527; stout<TA181> PMID:9832527
- Su(var)3-9 (Suppressor of variegation 3-9): Su(var)3-9<ptn> PMID:11238407
- tor (torso): tor<unspecified>
- tsl (torso-like): tsl<604> PMID:17595301
- tup (tailup): tup<1> PMID:8625823
- ush (u-shaped): ush<2> PMID:8625823

Phenotype: dorsal bridge
Unpaired part of the pharyngeal sclerite that connects the paired vertical bridges (vertical plates).
Identifier: FBbt:00001855
Parent terms: is a cuticular specialization; part of pharyngeal sclerite
